Kinase: PIK3CB (phosphatidylinositol-4,5-bisphosphate 3-kinase catalytic subunit beta)
Species: Homo sapiens
Database: KEA3, ARCHS4.coexp library
Content: genes co-expressed with the kinase across public RNA-seq samples

Co-expressed genes (300):
OPA1 PTPN18 ELOVL7 LY6G6D RSU1 ABO TLN1 PAK2 GPD2 ASAH1 WIPF1 ITGA2B SLMAP LAMTOR1 CETP PROS1 UBL4A CCDC92 ZBTB34 PCMTD1 CLRN2 STK40 XK USP12 SH3BGRL
BEND2 LGALSL ERBIN MINDY1 NCK2 PPM1A ARHGAP18 MFSD2B GPR55 GNAQ MMD MEIS3P2 PPBPP2 PRKCB KCTD20 BMP6 RGS6 MLH3 NAT8B SVIP FERMT3 ASAP1 H2AC6 RNF43 EHD3
LIMS3 WHAMMP3 CAVIN2 SAV1 GMPR YWHAH SLC24A3 STXBP2 CMTM5 TMEM91 PDE5A METTL21EP VWA8 SLC6A6 STXBP5 DDX11L9 GPRC6A ACTR2 ANO6 NRGN MAN2A2 GSR CA2 OR2B6 GP5
STRN RAP1B E2F6P4 TREML1 CAPN1 GASK1A NCBP2L SLC35D3 PTPRJ GP9 GUCY1B1 LSMEM1 THEM5 AGBL5 RGS18 SIAH2 SSX2IP SELP DEFB112 CCND3 TAGLN2 NT5C3A PDZK1IP1 WRNIP1 TRAPPC3L
PF4V1 GNG11 CCNY PLAAT1 ADIPOR1 MFAP3L CDC14B SMPD4P1 PTBP3 PACSIN2 ZNF367 MTPN CTDSPL MED13L RHOBTB1 SPX CFAP161 CABP5 GPBP1L1 TRIM58 GFI1B CNST TPTEP1 RGS10 RYBP
PPP3R1 MT-ND2 EGF ITGB3 CDKN2D MCUR1 SLC40A1 H3C10 TMEM40 ABCC4 LEPROT BMP2K BPIFB3 ATP11B LY6G6E ARHGAP6 ABLIM3 EI24P3 SEPTIN5 MPP1 CPNE5 GIPC3 SH3BGRL2 NPTN PTPN12
MCTP1 DDX11L2 EFHC2 PPBP PTCRA OR2W3 P2RY1 ENDOD1 AQP10 DMXL2 SNAP23 MAP3K5 TMEM164 TUBA8 DIAPH1 GATA1 KIF28P EIF2AK1 LY6G6F PRUNE1 CLEC1B MTURN PSTPIP2 MBNL1 GP1BA
SNN GGTA1P SNCA TRIP12 VAMP7 MARCHF2 TSPAN33 GSTA6P VSIG2 ARRB1 FAXDC2 GLYATL1P1 DNM3 WHAMMP2 AGPAT1 BICD2 MTMR12 SMIM5 LGALS12 WDR26 CCDC175 TMEM140 PROSER2 NOMO2 DAPP1
MADD INPP5A RAB27B MFN2 CTSA LRBA KIF2A WBP2 SLFN14 RAB11A CLMN GRAP2 RAB31 GCOM1 SCFD2 PEAR1 TUBB1 DDX11L10 PTGS1 SPDYC SCGB1C2 DCLRE1A LYN SMOX PGRMC1
NT5M SCN1B STOM CMPK1 PF4 RRM2P3 VCL MT-ND1 PCSK6 PIP4P2 FRMD3 LRRC8D SLAIN2 GP1BB PDLIM1 MITF ESAM RUFY1 RPL23AP7 MFSD1 RAB32 TGFB1 BTK SCGB1C1 PICALM
PTP4A2P2 P2RX1 MYZAP NCOA4 SP1 SUSD1 PLEKHA8P1 PCGF5 ACRBP ZNRF2 ENKUR MIR1199 MEPCE CXCR2P1 ANKDD1B OR2B2 CAB39 HACD4 FAM120A CREG1 NLK RAB37 ARF3 TRIM40 TAL1
JAK2 PRKCD RAB4A TLR5 LIMS1 F13A1 RNF11 PRKAR2B GTPBP2 VPS13A DAB2 ZNF185 GNA13 GP6 TPST2 MAP3K7CL CD226 SKAP2 DDX11L1 RIOK3 ALOX12 SEC14L5 MAX PLA2G12A ANKRD55
